Organism: Homo sapiens
Source: Harmonizome dataset GeneRIF Biological Term Annotations
Set type: biological term
Association: gene-biological term associations from literature-supported statements describing functions of genes
Measurement: association by literature curation

Genes (332):
WNK1, LYN, RUVBL1, CASR, LAMB1, FOXO1, CCL2, TSC1, CXCL12, PLD1, LAMA5, MLKL, PLD2, BAX, MTM1, NCR3, HRAS, STAT3, ARTN, PITPNB, GNAQ, PTPRN2, PI4KB, SMG1, GAB1,
ELAVL1, PTEN, IVL, DEAF1, NOS2, KCNJ12, KCNN4, IGF1, PHLDB2, KCNJ2, CX3CR1, MSN, MIR200B, TLR2, PIP5K1C, IGFBP1, SOCS3, AGTRAP, CSF2, OTOF, EIF4G1, ASAP1, MAPK14, INHBA, GIP,
BMP2, PLCB1, AKT1, IRS2, RAB5A, FN1, MTMR3, ERBB2, IL2, GNAS, PDGFRA, HPCA, MBP, MAPK3, STAT6, PSEN1, HIF1A, GAS6, CD28, EGF, IFNG, TNFSF10, PRKAB1, LTB4R, IKBKE,
INS, FHL2, PIK3C2B, TWIST1, IRAK1, SYK, CD14, ITGA4, SPOP, ESR1, AKT2, TIMP1, PKD1, KIT, USP36, PLAU, PLEKHA8, SCARB1, TNFRSF6B, DOK1, TEK, UHRF1, ADIPOQ, KCNQ1, PITPNC1,
NBN, TSC2, CXCL8, IGFBP2, ST14, BIRC5, PRKACA, NCS1, RUNX2, TELO2, PRKCA, SLC2A4, DGKQ, CDKN1C, PLEKHF2, PPIA, PFN1, INPPL1, EDN1, GPI, PTK2, NOP53, IL7R, WASF2, MTOR,
STK4, SDC1, MCL1, STIM2, MT3, MARCKS, LY75, MAPK8, KCNQ3, NOTCH1, TGM1, NFKB1, SLC27A2, F8, ABI1, PI4KA, PIK3R1, ACSL4, CAPN2, TRPV2, TNFRSF11A, PF4, MITF, YWHAQ, CD36,
CHGA, IL4, STRAP, KHSRP, MYD88, AGPAT2, FLT4, INPP5J, SPP1, PRKCE, RASA2, PIK3CB, MTMR14, ITGB3, FOXA2, KLK1, RET, PIKFYVE, CD1D, TREM2, PLCG1, KRAS, ATG14, AQP2, CXCR3,
MAN2C1, CA9, BCAR3, KCNQ2, CD80, MMP14, CEP55, VEGFA, LEP, PREX1, CRH, APP, NCF1, ETV6, MAP2K2, PAK1, CNGA3, IFNB1, VHL, SCP2, GOLPH3, GRB2, LCP2, STIM1, CD40,
PPARG, PRKCD, PLXNB1, LCN2, ABL1, IL10, PIK3CG, PIP5K1A, IL32, IPMK, TRIB3, TLR4, LAMB2, IAPP, PTPN1, GSK3B, REM1, HSPA8, HPSE, APOA1, CHMP3, GAB2, YES1, RPS6KB2, PIP,
NFKBIA, CDK2, SRC, PI4K2A, CNGB3, PLA2G4A, ANXA8, PTGS2, CFLAR, EZR, EHD2, TLN1, PDGFRB, SFTPD, ANGPT2, SLC26A3, SEMA4D, CSF1, KCNJ6, MMP13, RUVBL2, PLEKHA3, ACBD3, ITGB1, TFRC,
USF1, FGF2, STAT5A, MAX, CERK, EGFR, HGF, SYNJ2, AR, OSM, CCND1, ITGA3, PLCD1, TGIF1, INSR, CUL3, PAK2, TGFBI, FOXO4, SPRED2, PIP4P1, PIK3R2, NDRG2, ADRB2, FGD5,
RAP1B, PIP5K1B, DOK2, PIGB, FAS, PIK3CD, IL6, IL1B, PREX2, LAMC1, RGS2, BSG, VIP, SHC3, MUC1, BCL2L1, PLAUR, SLC9A5, ARF1, GSK3A, IGF1R, RAC1, RASA3, CD86, LETMD1,
RPS6KB1, IRS1, AGT, MAP2K1, KDR, TRPC6, PIK3CA, PIK3C3, CSNK2A1, MAPK1, NCF1C, TRPM2, JUN, FNBP1, LRP6, NISCH, MAP3K14, ADAMTS4, PTPN2, GRIA1, RHOA, OSBP, PDPK1, IQGAP1, CD19,
INPP5D, HMOX1, CTNNB1, PTK2B, TGFB1, BAD, NR5A1

Gene list: phosphatidylinositol
